Gene list: PMC3692518 F4
Species: Homo sapiens
Database: Enrichr library PFOCR Pathways 2023
Study: PMC3692518
Set type: genes read from a pathway figure of a published paper
Resource: https://pfocr.wikipathways.org/

Genes (14):
CD3E CSK CTLA4 DUSP5 DUSP6 ELK1 GRB2 HRAS LAT LCK PAK1 PHLPP2 RASGRP1 SPRY1
